Human astrovirus 2: curated Gene Ontology annotations
Source: UniProt-GOA
Evidence codes: ISS sequence or structural similarity

clathrin-dependent endocytosis of virus by host cell (biological process, GO:0075512)
- ORF2 (Capsid polyprotein VP90): involved in, ISS

T=3 icosahedral viral capsid (cellular component, GO:0039617)
- ORF2: located in, ISS

host extracellular region (cellular component, GO:0043655)
- ORF2: located in, ISS
